Organism: Homo sapiens
Source: Alliance of Genome Resources disease annotations
Evidence codes: IEP expression pattern

Associated genes (26):
- CCL20 (C-C motif chemokine ligand 20): marker, IEP PMID:17545018
- CTLA4 (cytotoxic T-lymphocyte associated protein 4): marker, IEP PMID:23754510
- FOXP3 (forkhead box P3): marker, IEP PMID:23754510
- IFNA6 (interferon alpha 6): marker, IEP PMID:25774455
- IL10 (interleukin 10): marker, IEP PMID:23754510
- IL12B (interleukin 12B): marker, IEP PMID:16114559; IEP PMID:23754510
- IL2 (interleukin 2): marker, IEP PMID:23754510
- IL21 (interleukin 21): marker, IEP PMID:31414711
- IL4 (interleukin 4): marker, IEP PMID:16114559; IEP PMID:23754510
- IL6 (interleukin 6): marker, IEP PMID:23754510
- KLRK1 (killer cell lectin like receptor K1): marker, IEP PMID:23754510
- MYD88 (MYD88 innate immune signal transduction adaptor): marker, IEP PMID:23754510
- NCR1 (natural cytotoxicity triggering receptor 1): marker, IEP PMID:23754510
- PDCD1 (programmed cell death 1): marker, IEP PMID:23754510
- PTPN11 (protein tyrosine phosphatase non-receptor type 11): marker, IEP PMID:18543080
- PTPN6 (protein tyrosine phosphatase non-receptor type 6): marker, IEP PMID:18543080
- SERPINF1 (serpin family F member 1): marker, IEP PMID:23569025
- TGFB1 (transforming growth factor beta 1): marker, IEP PMID:23754510
- TLR2 (toll like receptor 2): marker, IEP PMID:23754510
- TLR3 (toll like receptor 3): marker, IEP PMID:23754510
- TLR4 (toll like receptor 4): marker, IEP PMID:23754510
- TLR7 (toll like receptor 7): marker, IEP PMID:23754510
- TLR8 (toll like receptor 8): marker, IEP PMID:23754510
- TLR9 (toll like receptor 9): marker, IEP PMID:23754510
- TNF (tumor necrosis factor): marker, IEP PMID:23754510
- TNFRSF18 (TNF receptor superfamily member 18): marker, IEP PMID:23754510

Disease: anogenital venereal wart
A viral infectious disease that results in infection located in skin of vagina, cervix, uterus, anus, penis, scrotum, mouth, or throat, has material basis in human papillomaviruses (types 6 and 11), which are transmitted by direct contact with the skin during oral, genital, or anal sex with an infected partner. The infection has symptom anogenital warts.
Identifier: DOID:11168
Synonyms: anogenital human papilloma virus infectious disease; anogenital warts; condyloma acuminatum; Condylomata Acuminata; Genital Wart; Genital Warts
Parent terms: is a vaginal disease; is a penile disease; is a anus disease; is a skin papilloma; is a Viral Sexually Transmitted Diseases
